abnormal macrophage cell number
Mus musculus, Mouse Genome Informatics, Mammalian Phenotype annotations of single-gene genotypes

an anomaly in the number of macrophages

Identifier: MP:0020202
Parent terms: is a abnormal leukocyte cell number; is a abnormal macrophage morphology
Child terms with annotated genes: decreased macrophage cell number (117); increased macrophage cell number (158); abnormal alveolar macrophage number (2)

Genes whose perturbation gives this phenotype (1):
- Myct1 (myc target 1): Myct1<em1Choi>/Myct1<em1Choi> PMID:33658356

Further genes annotated to more specific terms (260):
1700016L21Rik, Abcg1, Adgre1, Adgrf5, Ager, Akr1a1, Ankrd11, Ano5, Apc, Arhgap15, Arpc1b, Asah1, Asl, Atm, B3gnt6, Bach2, Bbln, Bcl3, Bcs1l, Bhlhe41, Birc3, C1qtnf7, C3, C3ar1, C4b,
C5ar1, Camk4, Cartpt, Ccbe1, Ccdc92, Ccl2, Ccr2, Ccr4, Ccr7, Cd200, Cd209b, Cd47, Cd59a, Cd82, Cebpb, Cemip, Ciita, Clcn7, Cldn18, Clec2d, Cnn2, Cnot3, Col10a1, Csf1, Csf1r,
Ctsk, Ctsl, Cxcl14, Cyp19a1, Cyp27b1, Dck, Dclre1c, Dkk2, Dmp1, Dnm2, Dock2, Dok3, Dpp3, Dpp4, Ebf1, Ebi3, Egr1, Epsti1, Esr1, Esrra, Fam3a, Fam3d, Farp2, Fblim1, Fgfr3,
Flt3l, Fos, Fosl2, Gab2, Gata1, Ggt1, Gjd4, Gmds, Gnptab, Golga2, Gpr55, Gpr68, Gt(ROSA)26Sor, Gulp1, Hcst, Hfe, Hivep3, Hmox1, Hr, Hspg2, Iapp, Ibsp, Id1, Idh2, Ifih1,
Ifnb1, Ifngr1, Ighm, Ikzf1, Il13, Il18, Il18bp, Il1rl2, Il2rg, Il36g, Il6st, Inpp4b, Inpp5d, Irak3, Irf8, Irs1, Itgam, Itgb2, Itgb3, Itln1, Jak3, Kl, Klf15, Kmt2e, Lamp3,
Lancl2, Lcn2, Ldlr, Lep, Lgals3, Lif, Lifr, Lilrb4a, Litaf, Lmbr1l, Lrp5, Lrrk1, Lsp1, Ly6a, Lyn, Lyst, m12137Asr, Maea, Mc4r, Mdk, Mefv, Mexis, Mfap2, Mfng, Mims1,
Mir122, Mir338, Mitf, Mmp2, Mmp9, Mpz, Ms4a7, Msi2, Msx2, Myd88, Ncor2, Nfe2, Nfe2l2, Nfkb1, Nfkbia, Nfkbib, Nlrp1a, Nlrp3, Nos2, Notch2, Notch3, Npc1, Npffr2, Npy2r, Nr3c1,
Ociad1, oh, P2rx7, Pax5, Pcdh7, Pik3cg, Pla2g15, Plat, Plcg2, Pld4, Plekho2, Pmepa1, Postn, Ppard, Ppt2, Prkdc, Prox1, Pth, Pthlh, Ptn, Ptpn2, Ptpn6, Rab33b, Rad50, Rag1,
Rag2, Rarres2, Rassf2, Relb, Rgs10, Riox2, Runx1, Sctr, Selenow, Sfrp4, Sftpd, Sgpl1, Sh3bp2, Shcbp1, Sirt7, Slc29a3, Slc48a1, Smpd1, Snx10, Sostdc1, Sparc, Spi1, Spink14, Spink6, Spp1,
Sqstm1, Stat1, Steap4, Stk4, Suco, Sugct, Sumf1, Tcf7, Tcirg1, Tcrg, Tg, Tgm2, Thbs4, Thra, Thrb, Ticam1, Tmem178, Tmem268, Tmem64, Tnfaip3, Tnfrsf11a, Tnfrsf11b, Tnfsf11, Tnip1, Tob2,
Trem2, Trib1, Trpv5, Tusc2, Usp21, Vcp, Wdr1, Wrn, Zc3h12c, Zfp467
